# S-Adenosylmethionine

Organism: Homo sapiens
Source: Harmonizome dataset HMDB Metabolites of Enzymes
Set type: metabolite
Association: protein-metabolite associations by manual literature curation
Measurement: association by literature curation

Genes (128):
SMYD3, NSUN6, NSUN3, INMT, PRDM7, TYW3, SUV39H1, SETDB1, GNMT, ASH1L, NTMT2, DNMT3A, HNMT, ASMTL, MAT2B, AHCY, MRM2, RSAD2, TYW1, NSUN5, PRDM9, DOT1L, TFB1M, METTL15P1, NNMT,
TRMT5, SETD7, TRMT44, FBL, NSD1, PRMT6, MTR, METTL2B, CAMKMT, NTMT1, TRMT13, SUV39H2, TRMT2B, METTL15, TFB2M, PRMT7, EHMT1, SETMAR, ICMT, COQ3, CBS, TYW2, TRMT61A, TRMT11, CDK5RAP1,
KMT5B, SETDB2, FTSJ3, PCMT1, TPMT, SMYD2, METTL6, MAT2A, PNMT, PRMT1, NSD3, MAT1A, PRMT2, TRMU, CMTR1, ELP3, CDKAL1, DNMT3L, CARM1, KMT2B, PRMT5, HENMT1, COMT, TRMT1, TRDMT1,
MOCS1, MTRR, METTL1, RNMT, FBLL1, FTSJ1, AHCYL1, NSUN7, MEPCE, TGS1, SLC25A26, GAMT, NSUN4, LCMT1, LCMT2, METTL3, AMD1, ASMT, EHMT2, KMT2A, ALKBH8, TYW1B, NSD2, COQ5, NSUN2,
LIAS, KMT2C, LRTOMT, KMT5C, BUD23, NSUN5P2, HEMK1, PRDM2, SETD1A, DNMT1, EZH1, PEMT, KMT5A, SETD2, SETD3, TRMT61B, SETD1B, TARBP1, AS3MT, AHCYL2, DIMT1, RSAD1, EZH2, PRDM6, EMG1,
DNMT3B, DPH5, KMT2E

Link: http://www.hmdb.ca/metabolites/HMDB01185
